Neoplasm Of Gallbladder
Homo sapiens, Enrichr library GeDiPNet 2023

Set type: genes associated with a disease
Resource: http://gedipnet.bicnirrh.res.in/

Genes (19):
- DCC (DCC netrin 1 receptor)
- ERBB4 (erb-b2 receptor tyrosine kinase 4)
- TCF4 (transcription factor 4)
- CCAT1 (colon cancer associated transcript 1)
- BCL2 (BCL2 apoptosis regulator)
- CNTN4 (contactin 4)
- GPR35 (G protein-coupled receptor 35)
- KRAS (KRas proto-oncogene, GTPase)
- UCHL1 (ubiquitin C-terminal hydrolase L1)
- EGFR (epidermal growth factor receptor)
- ABCB4 (ATP binding cassette subfamily B member 4)
- ERBB3 (erb-b2 receptor tyrosine kinase 3)
- ARSA (arylsulfatase A)
- TP53 (tumor protein p53)
- ERBB2 (erb-b2 receptor tyrosine kinase 2)
- KEAP1 (kelch like ECH associated protein 1)
- CCKAR (cholecystokinin A receptor)
- PSAP (prosaposin)
- MST1 (macrophage stimulating 1)
